Organism: Mus musculus
Source: miEAA, MNDR precursor

microRNAs (92):
mmu-let-7e, mmu-let-7g, mmu-let-7i, mmu-mir-100, mmu-mir-101a, mmu-mir-101b, mmu-mir-106a, mmu-mir-106b, mmu-mir-122, mmu-mir-125a, mmu-mir-130b, mmu-mir-132, mmu-mir-133b, mmu-mir-141, mmu-mir-148a, mmu-mir-149, mmu-mir-151, mmu-mir-152, mmu-mir-153, mmu-mir-155, mmu-mir-181a-2, mmu-mir-181c, mmu-mir-183, mmu-mir-184, mmu-mir-188,
mmu-mir-18a, mmu-mir-191, mmu-mir-19a, mmu-mir-200a, mmu-mir-200b, mmu-mir-200c, mmu-mir-201, mmu-mir-202, mmu-mir-208a, mmu-mir-20a, mmu-mir-20b, mmu-mir-210, mmu-mir-212, mmu-mir-217, mmu-mir-221, mmu-mir-222, mmu-mir-27b, mmu-mir-291a, mmu-mir-293, mmu-mir-295, mmu-mir-296, mmu-mir-298, mmu-mir-29c, mmu-mir-300, mmu-mir-302b,
mmu-mir-30a, mmu-mir-30b, mmu-mir-30c-1, mmu-mir-30e, mmu-mir-31, mmu-mir-32, mmu-mir-322, mmu-mir-324, mmu-mir-335, mmu-mir-370, mmu-mir-375, mmu-mir-380, mmu-mir-381, mmu-mir-423, mmu-mir-425, mmu-mir-429, mmu-mir-449a, mmu-mir-449c, mmu-mir-452, mmu-mir-465a, mmu-mir-466d, mmu-mir-470, mmu-mir-471, mmu-mir-500, mmu-mir-503,
mmu-mir-574, mmu-mir-590, mmu-mir-654, mmu-mir-671, mmu-mir-672, mmu-mir-673, mmu-mir-675, mmu-mir-679, mmu-mir-693, mmu-mir-708, mmu-mir-770, mmu-mir-877, mmu-mir-878, mmu-mir-879, mmu-mir-96, mmu-mir-98, mmu-mir-99a

microRNA set: West nile fever
